# Graves' disease

Organism: Homo sapiens
Source: DISEASES (Jensen lab), experiments channel; confidence from 1 to 5

An autoimmune disease of endocrine system that involves production of excessive amount of thyroid hormones, located in thyroid gland.

Genes annotated directly: confidence 2, TIGA (44):
- AP4B1 (adaptor related protein complex 4 subunit beta 1)
- BCL2L15 (BCL2 like 15)
- BTNL2 (butyrophilin like 2)
- C1QTNF6 (C1q and TNF related 6)
- C6orf15 (chromosome 6 open reading frame 15)
- CD84 (CD84 molecule)
- CEP128 (centrosomal protein 128)
- COL11A2 (collagen type XI alpha 2 chain)
- CTLA4 (cytotoxic T-lymphocyte associated protein 4)
- CYTH4 (cytohesin 4)
- DCLRE1B (DNA cross-link repair 1B)
- FCRL1 (Fc receptor like 1)
- FCRL2 (Fc receptor like 2)
- FCRL3 (Fc receptor like 3)
- FCRL4 (Fc receptor like 4)
- HIPK1 (homeodomain interacting protein kinase 1)
- HLA-A (major histocompatibility complex, class I, A)
- HLA-DOA (major histocompatibility complex, class II, DO alpha)
- HLA-DPA1 (major histocompatibility complex, class II, DP alpha 1)
- HLA-DPB1 (major histocompatibility complex, class II, DP beta 1)
- HLA-DRA (major histocompatibility complex, class II, DR alpha)
- ICOS (inducible T cell costimulator)
- IL2RB (interleukin 2 receptor subunit beta)
- IP6K3 (inositol hexakisphosphate kinase 3)
- KCNJ2 (potassium inwardly rectifying channel subfamily J member 2)
- MUC21 (mucin 21, cell surface associated)
- MUC22 (mucin 22)
- MUCL3 (mucin like 3)
- PHTF1 (putative homeodomain transcription factor 1)
- POLR1H (RNA polymerase I subunit H)
- PPP1R11 (protein phosphatase 1 regulatory inhibitor subunit 11)
- PSORS1C1 (psoriasis susceptibility 1 candidate 1)
- PTPN22 (protein tyrosine phosphatase non-receptor type 22)
- RAC2 (Rac family small GTPase 2)
- RNF39 (ring finger protein 39)
- RSBN1 (round spermatid basic protein 1)
- SFTA2 (surfactant associated 2)
- SLAMF6 (SLAM family member 6)
- SSTR3 (somatostatin receptor 3)
- TMPRSS6 (transmembrane serine protease 6)
- TRIM31 (tripartite motif containing 31)
- TSBP1 (testis expressed basic protein 1)
- TSHR (thyroid stimulating hormone receptor)
- VANGL2 (VANGL planar cell polarity protein 2)

Genes annotated directly: confidence 1, TIGA (53):
ABCF1, ATAT1, BAK1, BCKDK, C6orf136, CCHCR1, CCN4, CEP43, CHRNA9, DCHS2, DHX16, FUS, GNL1, GPR174, HLA-B, HLA-DQA1, HLA-DQA2, HLA-DQB2, ITGAM, ITPR3, KAT8, LEMD2, LPP, MED22, MLN,
MRPS18B, OBP2B, POU5F1, PPP1R10, PRR3, PRSS36, PRSS53, PRSS8, PSORS1C2, PYCARD, PYDC1, RHOH, RNASET2, RPL7A, RPS6KA2, SFRP2, SLA, SURF1, SURF2, SURF4, SURF6, TCF19, TG, TRIM72, UQCC2,
VAV3, VKORC1, ZNF646

Identifier: DOID:12361
Synonyms: autoimmune hyperthyroidism; Basedow's disease; Basedow disease; Basedows disease; exophthalmic goiter; exophthalmic goiters
Parent terms: is a autoimmune disease of endocrine system; is a goiter; is a hyperthyroidism; is a orbital disease
